Organism: Homo sapiens
Source: miEAA, NPInter mature

microRNAs (6):
hsa-miR-140-3p hsa-miR-188-3p hsa-miR-370-3p hsa-miR-4676-3p hsa-miR-6884-5p hsa-miR-6893-3p

microRNA set: SNAP47
